RP9P
Homo sapiens, miEAA, NPInter mature

microRNAs (6):
hsa-miR-140-3p, hsa-miR-141-3p, hsa-miR-200a-5p, hsa-miR-34a-3p, hsa-miR-486-3p, hsa-miR-9-5p
